Gene set: phf10
Organism: Homo sapiens
Source: Harmonizome dataset GeneRIF Biological Term Annotations
Set type: biological term
Association: gene-biological term associations from literature-supported statements describing functions of genes
Measurement: association by literature curation
PHD finger protein 10. This gene contains a predicted ORF that encodes a protein with two zinc finger domains. The function of the encoded protein is not known. Sequence analysis suggests that multiple alternatively spliced transcript variants are derived from this gene but the full-length nature of only two of them is known. These two splice variants encode different isoforms. A pseudogene for this gene is located on Xq28. [provided by RefSeq, Jul 2008] (NCBI Entrez Gene Database, 55274)

Genes (3):
CASP3 MIR409 PHF10
